# structural constituent of bone

Organism: Mus musculus
Source: Gene Ontology annotations
Aspect: molecular function
Evidence codes: IBA biological aspect of ancestor; IMP mutant phenotype; ISO sequence orthology

The action of a molecule that contributes to the structural integrity of bone.

Genes annotated directly (3):
- Bglap (bone gamma carboxyglutamate protein): enables, IMP PMID:8684484; IBA; ISO
- Bglap2 (bone gamma-carboxyglutamate protein 2): enables, IMP PMID:8684484; IBA; ISO
- Bglap3 (bone gamma-carboxyglutamate protein 3): enables, IBA; ISO

Identifier: GO:0008147
Parent terms: is a structural molecule activity
